Cell type: Stem cell, Embryo, Neuroblastoma
Species: Homo sapiens
Database: CellMarker 2.0
Cell Ontology: CL:0000034
Papers: Human embryonic stem cell-derived neural crest model unveils CD55 as a cancer stem cell regulator for therapeutic targeting in MYCN-amplified neuroblastoma. Neuro-oncology 2021 (PMID 34655293)
Tissue: Embryo
Condition: Neuroblastoma

Marker genes (9):
- NANOG (Nanog homeobox): experiment (PMID 34655293)
- POU5F1 (POU class 5 homeobox 1): reported as OCT4; experiment (PMID 34655293)
- PROM1 (prominin 1): reported as CD133; experiment (PMID 34655293)
- PODXL (podocalyxin like): experiment (PMID 34655293)
- GNL3 (G protein nucleolar 3): experiment (PMID 34655293)
- CD34 (CD34 molecule): experiment (PMID 34655293)
- THY1 (Thy-1 cell surface antigen): reported as CD90; experiment (PMID 34655293)
- KIT (KIT proto-oncogene, receptor tyrosine kinase): experiment (PMID 34655293)
- ABCG2 (ATP binding cassette subfamily G member 2 (JR blood group)): experiment (PMID 34655293)
